Organism: Homo sapiens
Source: Harmonizome dataset DrugBank Drug Targets
Set type: drug
Association: protein-drug associations by manual literature curation
Measurement: association by literature curation

Genes (13):
- TUBB (tubulin beta class I)
- TUBG1 (tubulin gamma 1)
- ABCB1 (ATP binding cassette subfamily B member 1)
- JUN (Jun proto-oncogene, AP-1 transcription factor subunit)
- TUBD1 (tubulin delta 1)
- CYP2D6 (cytochrome P450 family 2 subfamily D member 6 (gene/pseudogene))
- ABCC6 (ATP binding cassette subfamily C member 6)
- TUBA1A (tubulin alpha 1a)
- ABCB11 (ATP binding cassette subfamily B member 11)
- ABCC1 (ATP binding cassette subfamily C member 1 (ABCC1 blood group))
- ABCC2 (ATP binding cassette subfamily C member 2)
- SLC22A2 (solute carrier family 22 member 2)
- TUBE1 (tubulin epsilon 1)

Gene set: Vinblastine
Link: http://www.drugbank.ca/drugs/DB00570
